Organism: Homo sapiens
Source: Human Phenotype Ontology gene annotations

Genes with this phenotype in their diseases (5):
- VCP (valosin containing protein): inclusion body myopathy with Paget disease of bone and frontotemporal dementia type 1 (OMIM:167320, 4/4)
- ANO5 (anoctamin 5): Anoctamin-5-related limb-girdle muscular dystrophy R12 (ORPHA:206549, frequent)
- TRIM32 (tripartite motif containing 32): autosomal recessive limb-girdle muscular dystrophy type 2H (OMIM:254110)
- SGCB (sarcoglycan beta): autosomal recessive limb-girdle muscular dystrophy type 2E (OMIM:604286)
- LMNA (lamin A/C): Charcot-Marie-Tooth disease type 2B1 (ORPHA:98856, occasional)

Phenotype: Pelvic girdle muscle atrophy
Muscular atrophy affecting the muscles that attach to the pelvic girdle (the gluteal muscles, the lateral rotators, adductor magnus, adductor brevis, adductor longus, pectineus, and gracilis muscles).
Identifier: HP:0008988
Synonyms: Pelvic girdle muscle wasting
Parent terms: is a Abnormality of the hip-girdle musculature; is a Aplasia/Hypoplasia of the musculature of the pelvis
